# RP11-998D10.7

Organism: Homo sapiens
Source: miEAA, NPInter mature

microRNAs (3):
- hsa-miR-106a-3p
- hsa-miR-21-3p
- hsa-miR-590-3p
